microRNA: rno-miR-207
Species: Rattus norvegicus
Database: miRDB v6.0
Method: targets predicted by MirTarget, scored from 50 to 100; a score above 80 is most likely real

Predicted targets, score 80 to 90 (57):
Hnf4a, Tie1, Lrrtm2, C17h7orf25, Myh9, Ppp1r15b, Bcat1, Prxl2c, Cbln2, Nexmif, Klf12, Trps1, Dnase2b, Prtg, Dhx57, Ssr3, Ostf1, Elk4, Ganab, Rbl2, Tra2a, Hspb3, Sox4, Pomgnt1, Mmd2,
Ndc1, Tspan13, Lamp2, Ptpn12, Colec10, Lsm6, Mmaa, Bcl2l14, Bcorl1, Gins3, Tcf7l1, Asf1a, Elk1, Tmem183a, Ube2b, Csk, Zhx1, C17h6orf62, Cc2d1b, Slc15a2, Zbtb8b, Cnot4, Mthfd2l, Snrnp48, Ddi1,
Flvcr2, Ndufs2, Rabep1, Arhgef28, Smarca1, Asah2, Retreg1

Predicted targets, score 90 to 100 (14):
- Bcor (BCL6 co-repressor)
- Creb5 (cAMP responsive element binding protein 5)
- Fam149b1 (family with sequence similarity 149, member B1)
- Mbnl3 (muscleblind-like splicing regulator 3)
- Ndufaf4 (NADH:ubiquinone oxidoreductase complex assembly factor 4)
- Npl (N-acetylneuraminate pyruvate lyase)
- Peli1 (pellino E3 ubiquitin protein ligase 1)
- Pgr (progesterone receptor)
- Ppp2r2b (protein phosphatase 2, regulatory subunit B, beta)
- Sema3d (semaphorin 3D)
- Sh3bgrl (SH3 domain binding glutamate rich protein like)
- Snx19 (sorting nexin 19)
- Tmem178b (transmembrane protein 178B)
- Zfp317 (zinc finger protein 317)
